# Placenta

Organism: Homo sapiens
Source: miEAA, TAM TissueSpecific precursor

microRNAs (11):
hsa-mir-154, hsa-mir-184, hsa-mir-369, hsa-mir-371a, hsa-mir-372, hsa-mir-373, hsa-mir-376a-1, hsa-mir-376a-2, hsa-mir-450a-1, hsa-mir-450a-2, hsa-mir-450b
